# Ovarian Carcinoma

Organism: Homo sapiens
Source: Harmonizome dataset DisGeNET Gene-Disease Associations
Set type: disease
Association: gene-disease associations curated from genetic association studies
Measurement: genetic association by data aggregation from genome-wide association and other genetic association studies

Tumors or cancer of the OVARY. These neoplasms can be benign or malignant. They are classified according to the tissue of origin, such as the surface EPITHELIUM, the stromal endocrine cells, and the totipotent GERM CELLS. (Experimental Factor Ontology, EFO_0001075)

Genes (490):
CD3E, APOBEC3B, BOD1L1, SHMT1, EZH2, PI3, FOXO3, VIM, SERPINA5, AKT2, AXL, UIMC1, AGTR1, CCL19, MAP2K1, RELA, MT-CO1, H4C13, ENOSF1, BRCA1, PTCH1, DDIT4, H4C1, SIX1, CTBP2,
NQO1, CDC25A, SIRT1, CDKN2A, OGA, SLC31A1, TIMP2, AGO1, CDK4, CLDN3, ELF5, ILK, TGFBR2, HSPB3, LGALS3, FRAT1, H4C14, SCO2, SLC12A9, H4C11, KRAS, SYCE1L, DUSP1, LGALS8, STUB1,
MKI67, CTSK, SESN2, MET, SMAD4, IL10, TRIM56, WDFY2, NOLC1, ERCC6, GADD45A, DNAJC15, AMHR2, HOXC6, MLH1, CAPG, PRSS3, RAB3GAP1, PIK3CG, EPHB2, DPH1, CXCL8, LTF, PAK1, HP,
PAPPA, CX3CR1, CD80, TNMD, KLK10, ZMYND10, HSP90AA1, SMARCA4, MECOM, FLT1, STAT5B, MIB1, VHL, RASSF1, H4C9, EPHA2, TLE3, ABCG2, CHAF1A, CLDN4, PTPN13, CD58, NHERF2, CS, ERCC1,
TWNK, STAT5A, MAP2K4, XDH, GZMB, TYMS, SNCG, COL11A2, CAV1, STEAP1, KLK8, CCN1, ZEB1, TNS4, GOLPH3L, PRDM2, RSF1, SPA17, EMSY, UBE2N, SIRT2, KIT, XBP1, IL24, MAP2K7,
RHOA, EZR, OCLN, MMP2, HLA-G, H4C8, MAPK10, H4C4, SERPINA1, VGF, ACTN4, H4C15, ALK, HPSE, IL4, ITGA5, SLC12A3, CDKN1A, MSH6, AKT1, IFNG, GAB2, MYC, PTK2, BTG3,
CD40, FOXO1, FAP, CCNG1, ANXA6, ILF3, NKX2-1, PTGS2, RGS5, CDK12, NRAS, BCAR1, DCLRE1C, ALDH1A1, ESR1, ALOX5, DICER1, HPGDS, ATN1, KLK3, XIAP, TCF21, DIABLO, MACC1, CASP2,
MSLN, MCL1, F2R, CATSPERZ, NCAM1, H4C2, CIT, TWIST1, GGCT, BECN1, BMI1, NDRG1, PTEN, TMPRSS3, CSF1, CDKN2B, CCR7, PPP2R1A, CSAG3, KLK11, RHOC, VASH1, FOXQ1, NME1, BCL2L1,
XPO1, FHIT, TERT, CHKA, EIF5A2, LNPEP, BARD1, IL18, CHST15, PDLIM5, EHF, CDH1, PALB2, CCL2, HOXA4, TNFRSF13C, LGALS1, SPAG9, AGBL2, H4C5, ADM, ESR2, RRAS2, CD47, H4C12,
MEF2D, FZD7, RAD51, ELP1, HMGA2, GAL, GINS2, CYP19A1, SALL4, EGFR, DPP8, POLE, KLHL1, ATG9A, UQCRFS1, SPINK1, MTSS1, PCM1, VTN, KIF26B, H4C16, PCDH17, VTCN1, POU5F1, METTL3,
SCAF11, RAB3GAP2, ABCC2, ALOX12, IGFBP7, GEMIN2, PIK3R4, PRKN, MAPK1, SPARC, ISG20, PRKCA, DPP9, AQP5, VEGFA, BSG, PPP1R12A, NTS, TNFRSF11B, IGF1, SUFU, CDKN1B, APOBEC3G, WWOX, TGFB1,
KLK7, PARP1, SHBG, PRB2, NR1I2, XRCC3, CASP3, IL2, HSD17B12, MAPK3, SOD2, BTG1, HNF1B, KLK4, DIRAS3, AGO2, IL1A, ATP7B, HSPB1, PMS2, RNF43, E2F1, PKM, FOLR1, LAG3,
CYLD, FGFR4, CDKN2D, SIRT3, ASCC1, PALLD, BRAF, IL15, FGFRL1, AR, ITGAV, SLC31A2, GRP, TYMP, MTDH, PDZRN3, DPP4, NFKB1, MT-CO2, LIN28A, HGF, CD86, EFEMP1, SMARCB1, ABCB1,
NT5E, MAP3K3, ESRRA, PLA2G1B, PIK3CB, DLK1, MINDY4, MTUS1, LIMK1, SNAI1, PDCD1, ADAM12, BRD4, RUNX1, DNAH8, TNF, PPAT, TNFSF9, SLCO6A1, PGR, CCL25, SLC12A5, PSD3, POLB, NEURL1,
MUC1, ERBB3, NEDD9, HTRA1, HSPA14, RFC3, BCL2L11, NTRK1, PHF19, ING4, ETS2, PMS1, BDH2, MAPK8, SLC52A2, MSH2, BCL10, STAT3, SFRP4, RAD51C, DNER, ALOX15, RUNX3, CD163, PDCD4,
MCAM, NAPSA, HIF1A, SNAI2, BNC2, AMBP, SLC7A5, TESC, ERBB2, AQP1, SMURF1, EPCAM, IRF1, FOXM1, DLC1, DAB2, AFP, FLT4, STMN1, CD247, EFEMP2, BCL2, STX1A, CSF3, BRCA2,
PTCH2, NOTCH1, KDR, F3, SERPINE1, CDK1, CTNNB1, CALCR, TNFRSF4, ARHGEF7, CCNE1, L1CAM, COMMD3-BMI1, ANPEP, ADIPOQ, S100A4, DKK1, IL13, H4C3, HSPB2, CD68, ERCC4, APC, H4C6, CTR9,
KLK6, EGF, HSPA5, SYK, RBL2, FASN, JUN, BIRC3, PIK3CA, CCR2, XRCC2, OPCML, PAX8, NEU1, IL2RA, CLU, CCDC54, PIK3R1, SALL2, ETV4, XRCC1, CD274, KLK14, MDM2, ST6GAL1,
CLDN6, TP53, SLC2A4, GSTK1, UBE2I, CSAG2, KLK1, MCM3, TRIM28, ZEB2, MSI1, CCND1, TSC1, DPYD, ATR, HLA-E, MUC16, EDN1, SOX2, CSF3R, S100A1, ETS1, TBC1D9, CD276, AURKB,
ABL1, TIMM8A, FOLR3, CCR9, HOXB3, PTGS1, FGF2, RAD51D, PIK3CD, CD44, WFDC2, SLPI, STK11, KLF8, TRPM7

Link: https://www.disgenet.org/browser/0/1/0/C0029925
